TRAF3IP3 (Homo sapiens): relations recorded in MSigDB transcription factor motif sets

TRAF3IP3 has its expression controlled by CEBPG; ELF1; ETS2; ZEB1.